# Suppressive monocyte:Peripheral Blood

Organism: Homo sapiens
Source: Enrichr library CellMarker Augmented 2021
Set type: marker genes of a cell type
Resource: http://biocc.hrbmu.edu.cn/CellMarker/

Genes (9):
- CD14 (CD14 molecule)
- CD33 (CD33 molecule)
- CEACAM8 (CEA cell adhesion molecule 8)
- FCGR3A (Fc gamma receptor IIIa)
- FCGR3B (Fc gamma receptor IIIb)
- FUT4 (fucosyltransferase 4)
- IL3RA (interleukin 3 receptor subunit alpha)
- ITGAM (integrin subunit alpha M)
- ITGAX (integrin subunit alpha X)
